MP_ABNORMAL_HEART_TUBE_MORPHOLOGY
Mus musculus, MSigDB 2026.2.Mm, Mammalian Phenotype Ontology

any structural anomaly of the primitive epithelial cardiac tube before the division into the chambers of the mature heart

Exact source: MP:0000270

Members (67):
Aldh1a2 Alg13 Apc Apela Axin1 Axin2 Bmp10 Cdh2 Chmp5 Crb2 Csnk2a1 Ctbp2 Cxadr Fgf8 Fgfr1 Fgfr2 Flrt3 Foxp1 Foxp4 Furin Gata3 Gata4 Gng5 Grk2 Hgs
Hhex Hif1a Hira Hspg2 Kcnh2 Mesp1 Mixl1 Myh10 Myl7 Nckap1 Nkx2-5 Nodal Nr2f2 Ovol2 Pdpk1 Phc1 Pkd1 Poglut1 Prkar1a Prkci Pten Ptprb Rdh10 Rxra Shroom3
Slc8a1 Smad2 Smad5 Sox4 Ssr1 T Tbx1 Tbx2 Tbx20 Tbx5 Tefm Tll1 Tmod1 Vcan Vrtn Wdr35 Zfp568
